CTCF_HCT116_hg19_3 (part 2 of 2)
Homo sapiens, Harmonizome dataset ENCODE Transcription Factor Binding Site Profiles

Set type: transcription factor binding site profile
Association: gene-transcription factor binding site profile associations by binding of transcription factor near transcription start site of gene in cell line
Measurement: transcription factor DNA-binding by ChIP-seq

Genes, continued:
MIR25 MIR26A1 MIR27A MIR2861 MIR29A MIR3074 MIR3124 MIR3128 MIR3130-1 MIR3130-2 MIR3131 MIR3148 MIR3155A MIR3155B MIR3158-1 MIR3158-2 MIR3185 MIR3189 MIR3190 MIR3191 MIR3194 MIR3196 MIR3197 MIR3198-2 MIR320B1
MIR330 MIR33B MIR3529 MIR3609 MIR3613 MIR3614 MIR3615 MIR3618 MIR3620 MIR3621 MIR3648-1 MIR3651 MIR3654 MIR365A MIR3663 MIR3678 MIR3684 MIR3687-1 MIR369 MIR375 MIR3913-1 MIR3913-2 MIR3925 MIR3939 MIR3940
MIR3960 MIR409 MIR410 MIR412 MIR425 MIR4253 MIR4254 MIR4262 MIR4273 MIR4291 MIR4294 MIR4295 MIR4322 MIR4323 MIR4420 MIR4436A MIR4439 MIR4440 MIR4443 MIR4472-2 MIR4483 MIR4488 MIR449A MIR449B MIR449C
MIR4500HG MIR4505 MIR4513 MIR4514 MIR4515 MIR4521 MIR4531 MIR4540 MIR4633 MIR4638 MIR4645 MIR4647 MIR4649 MIR4652 MIR4658 MIR4664 MIR4666A MIR4672 MIR4674 MIR4678 MIR4683 MIR4686 MIR4687 MIR4690 MIR4695
MIR4709 MIR4712 MIR4738 MIR4739 MIR4740 MIR4743 MIR4745 MIR4746 MIR4754 MIR4757 MIR4761 MIR4767 MIR4779 MIR4782 MIR4783 MIR4784 MIR4787 MIR4801 MIR484 MIR521-1 MIR541 MIR548A2 MIR548F2 MIR548Q MIR548W
MIR567 MIR578 MIR589 MIR601 MIR602 MIR614 MIR615 MIR630 MIR638 MIR646HG MIR663A MIR663B MIR675 MIR7-2 MIR708 MIR759 MIR760 MIR762 MIR769 MIR770 MIR9-1 MIR9-2HG MIR92B MIR93 MIR935
MIR937 MIR942 MIRLET7I MIS18BP1 MISO1 MITD1 MIX23 MKKS MKNK1 MKNK2 MKS1 MLF2 MLH1 MLLT1 MLLT10 MLLT10P1 MLLT11 MLST8 MMAA MMACHC MMGT1 MMP10 MMP11 MMP16 MMP17
MNAT1 MND1 MOAP1 MOB1A MOB1B MOB3A MOB3B MOBP MOCOS MOGS MON1A MORC2-AS1 MORC4 MORF4L1 MORF4L2 MORN3 MORN4 MORN5 MOSPD3 MOV10 MPC1 MPLKIP MPND MPST MPV17
MPV17L2 MPZL1 MPZL2 MRAS MREG MRGPRF MRGPRG MRGPRG-AS1 MRGPRX4 MRI1 MRM1 MRM3 MROH8 MRPL1 MRPL10 MRPL11 MRPL12 MRPL14 MRPL16 MRPL17 MRPL23 MRPL30 MRPL34 MRPL38 MRPL39
MRPL4 MRPL40 MRPL41 MRPL42 MRPL46 MRPL49 MRPL51 MRPL54 MRPL58 MRPS11 MRPS12 MRPS18C MRPS2 MRPS27 MRPS28 MRPS30 MRPS31 MRPS33 MRPS34 MRPS5 MRPS7 MS4A15 MS4A6E MS4A8 MSH3
MSI1 MSL1 MSL3 MSLN MSN MSRB3 MST1 MST1P2 MSX1 MT1DP MT1E MT1IP MTCH2 MTDH MTERF1 MTF1 MTF2 MTFMT MTFP1 MTFR1 MTFR1L MTHFD1L MTHFD2 MTHFS MTIF2
MTMR10 MTMR3 MTMR4 MTMR6 MTMR9 MTMR9LP MTNAP1 MTNR1A MTO1 MTOR MTPAP MTRES1 MTREX MTRNR2L1 MTSS1 MTTP MTUS1 MTX1 MTX2 MTX3 MUC1 MUCL1 MUCL3 MUS81 MVB12A
MVD MVP MX2 MXD3 MXI1 MYBBP1A MYBL1 MYBPH MYC MYCBP2 MYCL MYCN MYCNOS MYD88 MYEOV MYG1 MYH10 MYH16 MYH7B MYH9 MYL12A MYL6 MYL6B MYL9 MYLIP
MYLK MYLK-AS1 MYLK4 MYO15B MYO18A MYO19 MYO1B MYO1D MYO1F MYO1H MYO5A MYO5B MYO7A MYOCD MYOD1 MYOF MYOG MYOM3 MYORG MYRF MYSM1 MZF1 MZT2A MZT2B N4BP2
N4BP3 NAA15 NAA20 NAA38 NAA40 NAA50 NAA80 NAAA NAB2 NABP2 NADK NADK2 NADSYN1 NAE1 NAGA NAGK NAGS NALF2 NANOS2 NAPA NAPB NAPRT NAT10 NAXD NBEA
NBL1 NBN NBPF10 NBPF7P NBR1 NCALD NCAM1 NCAM2 NCAPD2 NCAPG2 NCAPH NCBP2 NCBP3 NCCRP1 NCEH1 NCK1 NCKAP1 NCKIPSD NCMAP NCOA2 NCOA3 NCOA4 NCOA7 NCOR1 NCOR2
NCR2 NCS1 NDC1 NDE1 NDRG1 NDST2 NDST3 NDUFA13 NDUFA6 NDUFA8 NDUFAB1 NDUFAF3 NDUFAF4 NDUFAF6 NDUFAF7 NDUFB10 NDUFB11 NDUFB3 NDUFB6 NDUFB7 NDUFB9 NDUFC1 NDUFS7 NECAB2 NECAP2
NECTIN1 NECTIN2 NEDD4 NEDD4L NEK1 NEK5 NEK7 NEK8 NELFA NEMF NEO1 NES NETO2 NEU1 NEURL1B NEURL2 NEURL3 NFASC NFAT5 NFATC1 NFATC2 NFATC4 NFE2 NFE2L2 NFE2L3
NFIB NFIC NFIL3 NFIX NFKB1 NFKB2 NFKBIA NFKBIE NFKBIL1 NFS1 NFU1 NFYA NFYC NGDN NGFR NHEJ1 NHERF1 NHLRC1 NHLRC2 NHS NHSL1-AS1 NHSL2 NHSL3 NIBAN2 NICN1
NIFK NIP7 NIPAL1 NIPAL3 NIPBL NIPSNAP2 NIT1 NKAIN2 NKAIN3 NKAPD1 NKD1 NKD2 NKIRAS1 NKX2-1 NKX2-5 NLE1 NLRP8 NLRX1 NMB NME1 NME1-NME2 NME2 NME3 NME4 NME9
NMNAT1 NMNAT3 NMRAL1 NMRK1 NMT2 NMU NMUR1 NOA1 NOAZFP NOB1 NOC3L NOD1 NOG NOL10 NOL11 NOL3 NOL4L NOL7 NOL9 NOM1 NOP10 NOP16 NOP53 NOPCHAP1 NOTCH1
NOTCH2NLA NOTUM NOXA1 NPAS2 NPAT NPBWR1 NPC1 NPC2 NPDC1 NPFF NPHP3 NPHP3-ACAD11 NPHP3-AS1 NPHS1 NPNT NPPA NPPA-AS1 NPPB NPPC NPR1 NPR2 NPR3 NPRL2 NPTX1 NPTXR
NPY1R NPY4R NPY6RP NQO2 NR1H3 NR2C1 NR2C2AP NR2F1 NR2F2 NR4A1 NR4A2 NR4A3 NR6A1 NRARP NRBF2 NRF1 NRG2 NRGN NRN1L NRP1 NRTN NRXN2 NSA2 NSFL1C NSG1
NSG2 NSMAF NSMCE1 NSMCE4A NSUN4 NT5C NT5C1A NT5DC1 NT5DC2 NTAN1 NTAQ1 NTHL1 NTMT1 NTPCR NTRK1 NTRK2 NTRK3 NTS NTSR1 NUAK2 NUBP2 NUCB1 NUDCD2 NUDCD3 NUDT15
NUDT17 NUDT19 NUDT22 NUDT3 NUDT8 NUGGC NUP107 NUP153 NUP160 NUP205 NUP210 NUP210P1 NUP43 NUS1 NUSAP1 NWD1 NWD2 NXF1 NXN NXPH3 NXPH4 NXT1 NYAP1 OAF OARD1
OAT OAZ1 OC90 OCA2 OCIAD2 OCLN OCRL OCSTAMP ODAD1 ODAD3 ODAD4 ODAPH ODC1 ODR4 OGFOD3 OGFR OGFRL1 OIP5 OLFML2A OLFML2B OLFML3 OLIG2 OMA1 OMP OPA1
OPN5 OPTN OR11G2 OR2A14 OR2C3 OR2L13 OR3A4P OR4N5 OR4S1 OR51B5 OR51I1 OR51I2 OR51M1 OR51Q1 OR7E91P ORAI1 ORAI3 ORC1 ORC2 ORC4 ORC6 OS9 OSBPL3 OSBPL5 OSBPL6
OSBPL7 OSBPL8 OSCP1 OSGEPL1 OSGIN1 OSMR OSTCP1 OSTF1 OTOP2 OTOR OTUB2 OTUD1 OTUD3 OTUD4 OTUD7B OTULIN OTULINL OTX1 OVCA2 OXLD1 OXR1 OXT OXTR P2RX4 P2RX7
P2RY1 P2RY11 P2RY13 P2RY2 P3H1 P3H2 P3H3 P3H4 P4HA1 P4HA2 P4HA3 P4HTM PABIR1 PABPC1 PABPC1L PABPC4 PACS1 PADI6 PAFAH1B2 PAFAH2 PAG1 PAGE1 PAGE4 PAGR1 PAH
PAIP1 PAIP2 PAK1 PAK6 PALD1 PALM3 PAN2 PANK2 PANK4 PAPOLA PAPPA PAQR4 PAQR6 PARD6G PARK7 PARL PARM1 PARP1 PARP14 PARP16 PARP3 PARP6 PARS2 PARVA PATL1
PATZ1 PAWR PAX2 PAX5 PAX9 PAXIP1 PBLD PBXIP1 PCBD2 PCBP2 PCBP3 PCCB PCDH1 PCDH12 PCDH18 PCDH8 PCDHA1 PCDHA10 PCDHA11 PCDHA12 PCDHA13 PCDHA2 PCDHA4 PCDHA5 PCDHA8
PCDHAC1 PCDHB10 PCDHB11 PCDHB13 PCDHB14 PCDHB17P PCDHB3 PCDHB5 PCDHB7 PCDHB9 PCDHGA1 PCDHGA10 PCDHGA11 PCDHGA2 PCDHGA3 PCDHGA4 PCDHGA6 PCDHGA8 PCDHGA9 PCDHGB1 PCDHGB2 PCDHGB4 PCDHGB6 PCDHGB7 PCGEM1
PCGF1 PCGF5 PCGF6 PCIF1 PCK2 PCM1 PCNA PCNAP1 PCNP PCNT PCNX1 PCOLCE PCOLCE2 PCOTH PCP4 PCSK1N PCSK5 PCSK7 PCTP PCYT2 PDCD1 PDCD11 PDCD4 PDCL PDCL3
PDE11A PDE3A PDE3B PDE4A PDE5A PDE8A PDE9A PDGFA PDGFC PDGFD PDGFRA PDGFRL PDIA4 PDK2 PDLIM1 PDLIM2 PDLIM7 PDRG1 PDS5A PDS5B PDSS2 PDZD4 PDZD7 PDZD9 PEAK1
PEAR1 PEBP4 PEDS1 PEDS1-UBE2V1 PEG10 PELI1 PELI3 PELO PENK PER2 PES1 PEX1 PEX10 PEX2 PEX26 PEX5 PEX7 PFDN2 PFDN4 PFDN5 PFKFB4 PFKL PFKM PFN3 PGAM1
PGAP4 PGBD2 PGCKA1 PGLS PGLYRP1 PGLYRP2 PGM2 PGM2L1 PGPEP1 PGRMC2 PHACTR4 PHAX PHC1 PHETA2 PHF1 PHF19 PHF7 PHKA2 PHKG1 PHLDA1 PHLDA2 PHLDB1 PHLPP1 PHOSPHO1 PHOSPHO2
PHOSPHO2-KLHL23 PHTF2 PHYKPL PI4K2B PIBF1 PIERCE1 PIEZO1 PIGB PIGC PIGF PIGH PIGK PIGL PIGN PIGO PIGU PIGV PIGW PIGZ PIH1D1 PIH1D2 PIK3AP1 PIK3CA PIK3IP1 PIK3R1
PIK3R2 PILRA PIM2 PIN1 PINK1 PINX1 PIP5K1C PIP5KL1 PIR PISD PITPNC1 PITPNM1 PJA2 PKHD1 PKIG PKN1 PKN2 PKN3 PKNOX2 PKP2 PKP4 PLA2G4D PLA2G4F PLA2G7 PLAA
PLAGL1 PLAU PLAUR PLBD2 PLCB1 PLCB2 PLCB3 PLCD3 PLCE1 PLCG2 PLCL1 PLCL2 PLEC PLEKHA3 PLEKHA5 PLEKHA7 PLEKHA8P1 PLEKHB2 PLEKHG1 PLEKHG2 PLEKHG4 PLEKHG6 PLEKHG7 PLEKHJ1 PLGRKT
PLK1 PLK2 PLK3 PLK5 PLOD2 PLOD3 PLPP3 PLPP6 PLRG1 PLS1 PLSCR3 PLXDC1 PLXNA2 PLXNB3 PMPCB PMS2P4 PMVK PNISR PNMT PNO1 PNOC PNPLA3 PNPLA4 PNPLA7 PNPO
PNRC1 PNRC2 POC1A POC1B POC1B-GALNT4 PODNL1 POFUT2 POFUT3 POFUT4 POGK POGLUT1 POGLUT2 POLA1 POLD4 POLDIP3 POLG2 POLH POLI POLM POLQ POLR1A POLR1D POLR1F POLR1G POLR2B
POLR2C POLR2D POLR2H POLR2I POLR2J POLR2J3 POLR2J4 POLR3A POLR3B POLR3E POLR3G POLR3H POM121 POM121L2 POMK POMT2 PON3 POP1 POP7 POPDC1 POPDC1-AS1 POPDC3 POU2F1 POU2F2 POU2F3
POU5F2 POU6F1 PPA1 PPA2 PPARD PPARG PPARGC1B PPBPP2 PPDPF PPFIBP1 PPFIBP2 PPIA PPIB PPIF PPIH PPIL1 PPIL4 PPIL6 PPL PPM1D PPM1F PPM1G PPM1H PPM1J PPME1
PPOX PPP1CA PPP1CB PPP1R12A PPP1R14B PPP1R21 PPP1R26 PPP1R37 PPP1R3A PPP1R3B PPP1R3D PPP1R3E PPP1R9A PPP1R9B PPP2CB PPP2R2A PPP2R5A PPP2R5E PPP3R1 PPP3R2 PPP4R2 PPP4R3B PPP5C PPP6C PPP6R2
PPRC1 PPTC7 PPY PRAC2 PRADC1 PRAME PRCD PRDM1 PRDM16 PRDM8 PRDX1 PRDX2 PRDX3 PRDX5 PREB PRECSIT PRELID1 PRELID2 PREP PRH1-PRR4 PRICKLE1 PRICKLE3 PRICKLE4 PRIM2 PRIMA1
PRKAA1 PRKAB1 PRKAB2 PRKAG1 PRKAR1A PRKCA PRKCD PRKCE PRKCG PRKCH PRKCQ PRKCSH PRKCZ PRKY PRLHR PRMT1 PRMT2 PRMT2IP PRMT3 PRMT5 PRND PRNP PRNT PROKR1 PROSER2
PRP4K PRPF18 PRPF38A PRPF4 PRPF40A PRPF40B PRPF6 PRPH PRPS1 PRPSAP1 PRR12 PRR14 PRR14L PRR23B PRR23C PRR34 PRR5 PRRC2C PRRT1 PRRT4 PRSS12 PRSS21 PRSS22 PRSS23 PRSS27
PRSS30P PRSS33 PRSS35 PRSS48 PRSS50 PRSS56 PRSS8 PRUNE1 PSCA PSD3 PSEN2 PSENEN PSG1 PSG10P PSG11 PSG2 PSG3 PSG4 PSG5 PSG6 PSG7 PSG8 PSG9 PSMA1 PSMA7
PSMB4 PSMB7 PSMC3IP PSMC4 PSMC5 PSMC6 PSMD1 PSMD11 PSMD13 PSMD14 PSMD3 PSMD6 PSMD9 PSME3 PSMF1 PSMG2 PSMG3 PSORS1C2 PSRC1 PSTK PSTPIP2 PTBP1 PTBP3 PTCD2 PTCD3
PTDSS2 PTGDS PTGER1 PTGES PTGIR PTGR1 PTGR2 PTGS2 PTHLH PTK2 PTK6 PTMA PTMS PTP4A1 PTP4A2 PTPA PTPN11 PTPN13 PTPN14 PTPN18 PTPN4 PTPN6 PTPN7 PTPN9 PTPRA
PTPRCAP PTPRE PTPRF PTPRG PTPRJ PTPRK PTPRM PTPRU PTRHD1 PTTG1IP PUDP PUF60 PUM2 PUS1 PUS7L PUSL1 PVRIG PWWP2A PXDC1 PXDNL PXK PXN PXT1 PXYLP1 PYCR3
PYGB PYGL PYGO2 PYM1 PYY QDPR QPCT QPCTL QRFP QRICH1 QSER1 QTRT1 R3HCC1 RAB11A RAB11FIP2 RAB11FIP5 RAB12 RAB13 RAB14 RAB1A RAB1B RAB21 RAB23 RAB24 RAB25
RAB27A RAB2B RAB33B RAB3A RAB3IP RAB43 RAB5IF RAB6A RAB8A RAB9A RABAC1 RABEP1 RABEP2 RABGGTA RABIF RAC3 RAD21L1 RAD51C RAD51D RAD51L3-RFFL RAD52 RAD54B RAD54L RADIL RAI1
RALB RALGAPA1 RALGAPB RALGDS RAMP1 RAN RANBP1 RANBP2 RANGAP1 RAP2C RAPGEF3 RAPGEF6 RARS1 RASAL1 RASAL2 RASD1 RASGEF1A RASGEF1B RASGEF1C RASGRP1 RASGRP2 RASIP1 RASL11A RASL11B RASSF1
RASSF3 RASSF5 RASSF8 RAVER1 RAVER2 RAX RB1 RB1CC1 RBBP5 RBBP6 RBBP8NL RBCK1 RBFA RBIS RBL1 RBM10 RBM15 RBM15B RBM17 RBM19 RBM22 RBM24 RBM26 RBM26-AS1 RBM3
RBM34 RBM38 RBM39 RBM45 RBM46 RBM47 RBM48 RBM4B RBM8A RBMS3 RBPJL RBPMS RCAN2 RCCD1 RCHY1 RCOR1 RCOR2 RCOR3 RCVRN RDH10 RDH13 RDH5 RECQL4 REEP4 REEP5
REL RELCH RELL2 RELT REPS1 RERG RET RETREG2 RETREG3 REV1 REX1BD REXO1 REXO2 RFC2 RFFL RFK RFPL2 RFPL3 RFT1 RFXAP RGCC RGL2 RGMA RGMB RGPD5
RGPD8 RGS10 RGS2 RGS20 RGS3 RGS4 RGS6 RGS9 RHBDD2 RHBDL3 RHCG RHEBL1 RHNO1 RHOB RHOC RHOF RHOG RHOQ RHOT1 RHOT2 RHOV RHPN1 RHPN1-AS1 RIC8A RICTOR
RIDA RIF1 RIGI RIIAD1 RILP RILPL1 RILPL2 RIMS2 RIMS3 RIN2 RINT1 RIOK1 RIPK4 RIPOR3 RLF RMDN1 RMI1 RMRP RNASE7 RNASE8 RNASEH2A RND2 RND3 RNF122 RNF123
RNF125 RNF126 RNF135 RNF139 RNF141 RNF144A RNF146 RNF149 RNF150 RNF152 RNF207 RNF214 RNF215 RNF216 RNF216P1 RNF217-AS1 RNF224 RNF24 RNF39 RNF43 RNF7 RNLS RNPEP RNU11 RNU12
RNU4ATAC RNU5D-1 RNU5E-1 RO60 ROBO3 ROBO4 ROM1 ROMO1 ROR1 ROR2 RORC RP9 RP9P RPAP2 RPAP3 RPGR RPH3AL RPIA RPL10 RPL10A RPL10L RPL11 RPL15 RPL18A RPL23A
RPL23AP82 RPL24 RPL26 RPL26L1 RPL27 RPL29 RPL32 RPL32P3 RPL36 RPL36A RPL36A-HNRNPH2 RPL36AL RPL38 RPL39L RPL3L RPL41 RPL5 RPL7 RPL9 RPLP0 RPLP2 RPN2 RPP14 RPP25 RPP25L
RPP40 RPRD2 RPRM RPRML RPS14 RPS15 RPS19 RPS19BP1 RPS2 RPS20 RPS21 RPS26 RPS27L RPS29 RPS3 RPS3A RPS4X RPS5 RPS6KA1 RPS6KB1 RPS6KC1 RPSA RPUSD2 RRAD RRAGA
RRAGB RRBP1 RREB1 RRH RRM2 RRP1 RRP8 RRP9 RRS1 RSAD1 RSBN1L RSF1 RSKR RSL24D1 RSPH3 RSRP1 RTCB RTKN RTL8A RTL9 RTN3 RTN4 RTN4R RTN4RL1 RTN4RL2
RTP3 RUBCN RUFY2 RUFY4 RUNDC3A RUSC1-AS1 RUSC2 RUVBL2 RWDD3 RWDD4 RXFP3 RYR3 S100A1 S100A14 S100A16 S100A3 S100A6 S1PR2 SAA3P SAAL1 SACK1D SACK1E SACK1H SACM1L SAE1
SAMD1 SAMD10 SAMD15 SAMD3 SAMD4A SAMD4B SAMD5 SAMD8 SAP25 SAPCD2 SAR1B SARAF SARS2 SART3 SAT1 SATB2 SATL1 SAXO2 SAXO4 SAXO5 SAXO6 SBDS SBDSP1 SBF1 SBK2
SCAF11 SCAF8 SCAI SCAMP1 SCAMP3 SCAND1 SCAP SCARA5 SCARB1 SCARB2 SCARF2 SCARNA11 SCARNA16 SCARNA2 SCARNA20 SCG2 SCGB1C1 SCGB2A1 SCGB2A2 SCMH1 SCML2 SCN2A SCN3A SCN3B SCN5A
SCN8A SCNN1A SCNN1G SCO1 SCO2 SCRIB SCRN1 SCRN2 SCUBE2 SDC1 SDF2L1 SDF4 SDHA SDHAF1 SDHAF2 SDHAF4 SDHAP3 SDHC SDHD SDK1 SDR16C5 SEBOX SEC13 SEC14L1 SEC14L5
SEC23IP SEC24B SEC24B-AS1 SEC31B SEC61A2 SEC62 SECISBP2 SECISBP2L SECTM1 SEL1L3 SELENOM SELENOS SELENOT SELL SEMA3C SEMA3E SEMA3F SEMA3G SEMA4B SEMA4C SEMA5A SEMA5B SEMA6A SEMA6B SENP1
SENP3 SENP3-EIF4A1 SEPHS2 SEPT5-GP1BB SEPTIN2 SEPTIN4 SEPTIN7 SEPTIN7P2 SEPTIN7P9 SEPTIN9 SERF2 SERHL2 SERINC3 SERINC4 SERPINA7 SERPINB9 SERPIND1 SERPINE1 SERPINE2 SERTAD1 SERTAD2 SERTAD4 SERTAD4-AS1 SETD1A SETD2
SETD3 SETD6 SETD7 SETDB2 SEZ6L2 SF3A2 SF3A3 SF3B2 SFI1 SFMBT1 SFN SFR1 SFRP4 SFT2D3 SFTPA2 SFXN2 SFXN3 SFXN5 SGCE SGCZ SGF29 SGMS1 SGPL1 SGPP1 SGSH
SGSM2 SGSM3 SGTA SH2B1 SH2B3 SH2D3A SH2D4A SH2D4B SH2D5 SH2D6 SH3BGRL3 SH3BP5L SH3GL1 SH3GL3 SH3GLB1 SH3GLB2 SH3KBP1 SH3PXD2B SH3RF1 SH3RF3 SHB SHBG SHC3 SHC4 SHISAL1
SHMT2 SHOC2 SHROOM1 SHTN1 SIAH2 SIGLECL1 SIK1 SIK2 SIK3 SIM2 SINHCAF SIPA1 SIRT3 SIRT4 SIRT5 SIX5 SKIC3 SKIL SLAIN2 SLC11A2 SLC12A2 SLC12A3 SLC12A5 SLC12A9 SLC13A5
SLC14A1 SLC14A2 SLC15A1 SLC15A4 SLC16A1 SLC16A14 SLC16A6 SLC16A9 SLC17A5 SLC17A9 SLC18A1 SLC18B1 SLC19A1 SLC19A2 SLC1A4 SLC20A1 SLC22A11 SLC22A23 SLC22A4 SLC22A8 SLC23A3 SLC25A1 SLC25A10 SLC25A15 SLC25A17
SLC25A18 SLC25A19 SLC25A21 SLC25A22 SLC25A23 SLC25A24 SLC25A28 SLC25A30 SLC25A37 SLC25A38 SLC25A39 SLC25A4 SLC25A40 SLC25A42 SLC25A44 SLC25A45 SLC25A48 SLC25A5 SLC25A5-AS1 SLC25A51 SLC26A11 SLC26A2 SLC26A5 SLC26A6 SLC27A2
SLC27A3 SLC27A4 SLC27A5 SLC27A6 SLC28A2 SLC29A3 SLC2A10 SLC2A11 SLC2A13 SLC2A3 SLC2A4 SLC2A4RG SLC2A7 SLC2A8 SLC30A1 SLC30A4 SLC30A5 SLC30A9 SLC31A2 SLC33A1 SLC33A2 SLC34A1 SLC35A5 SLC35B1 SLC35B2
SLC35B4 SLC35C1 SLC35E4 SLC35F2 SLC35F3 SLC36A1 SLC36A4 SLC37A1 SLC37A2 SLC37A4 SLC38A10 SLC38A2 SLC38A5 SLC39A1 SLC39A13 SLC39A14 SLC39A4 SLC39A8 SLC43A2 SLC44A1 SLC44A3 SLC46A3 SLC48A1 SLC4A1AP SLC4A2
SLC4A3 SLC4A8 SLC4A9 SLC52A2 SLC52A3 SLC5A10 SLC5A5 SLC5A6 SLC60A1 SLC60A2 SLC61A1 SLC66A1 SLC66A1LP SLC67A1-AS SLC6A17 SLC6A4 SLC6A6 SLC6A8 SLC6A9 SLC7A2 SLC7A6 SLC7A7 SLC9A1 SLC9A4 SLC9A5
SLC9A7 SLC9A8 SLC9C1 SLC9D1 SLCO3A1 SLFN12 SLFN5 SLFNL1 SLIRP SLIRP-OT1 SLIT3 SLMAP SLTM SLURP1 SLX4IP SMAD4 SMAD7 SMAGP SMARCA1 SMARCC2 SMARCD1 SMCO4 SMCP SMCR5 SMG7-AS1
SMIM11 SMIM12 SMIM13 SMIM29 SMIM3 SMIM45 SMIM5 SMIM8 SMNDC1 SMOC1 SMPD2 SMPD4 SMPDL3A SMPDL3B SMPX SMS SMTN SMTNL2 SMU1 SMYD3 SMYD5 SNAI1 SNAI2 SNAI3 SNAPC4
SNAPC5 SNAR-D SNAR-E SNAR-F SNAR-G1 SNAR-G2 SNAR-H SNAR-I SNHG11 SNHG12 SNHG20 SNHG7 SNHG9 SNORA10 SNORA13 SNORA16A SNORA17A SNORA17B SNORA37 SNORA44 SNORA50C SNORA52 SNORA6 SNORA61 SNORA64
SNORA70 SNORA71D SNORA71E SNORA74B SNORA78 SNORA7A SNORA80B SNORA84 SNORD104 SNORD111B SNORD115-47 SNORD115-48 SNORD124 SNORD126 SNORD139 SNORD15A SNORD15B SNORD19 SNORD19B SNORD1C SNORD32A SNORD33 SNORD34 SNORD35A SNORD36A
SNORD36C SNORD42B SNORD4A SNORD54 SNORD60 SNORD69 SNORD83A SNORD83B SNPH SNRK SNRNP27 SNRNP35 SNRNP40 SNRPC SNRPD1 SNRPD2 SNRPE SNRPF SNTA1 SNW1 SNX1 SNX10 SNX11 SNX13 SNX15
SNX16 SNX17 SNX18 SNX19 SNX2 SNX24 SNX3 SNX30 SNX33 SNX7 SNX9 SOAT1 SOCS1 SOCS2 SOCS3 SOCS5 SOD2 SOD3 SOFU1 SORCS2 SORCS3 SORD SORL1 SORT1 SOS1
SOST SOX10 SOX12 SOX13 SOX2 SOX4 SOX9 SP1 SP9 SPACDR SPAG1 SPAG4 SPAG8 SPAG9 SPART-AS1 SPAST SPATA17 SPATA20 SPATA24 SPATA2L SPATA31E1 SPATA6L SPATS2 SPATS2L SPC25
SPDL1 SPECC1 SPECC1L SPEF1 SPEF2 SPEG SPEN SPEN-AS1 SPG11 SPHK1 SPIDR SPIN1 SPINK2 SPMIP4 SPMIP8 SPNS1 SPO11 SPOCD1 SPOCK1 SPOPL SPOUT1 SPP1 SPR SPRED1 SPRR1B
SPRR2A SPRR2B SPRR2D SPRTN SPRY1 SPRY4 SPRYD4 SPRYD7 SPSB2 SPSB3 SPSB4 SPTB SPTLC2 SPTSSB SQOR SQSTM1 SRBD1 SRC SRCIN1 SRD5A3 SREK1IP1 SRF SRGAP1 SRGAP2 SRGAP3
SRM SRP14 SRP54 SRP9 SRPK3 SRPX SRRM1 SRRM3 SRRM4 SRRM5 SRRT SRSF10 SRSF3 SRSF4 SRSF8 SRSF9 SRXN1 SS18L1 SSBP1 SSBP4 SSH2 SSMEM1 SSNA1 SSR3 SSTR5
SSU72 SSX2IP SSX5 ST13 ST13P4 ST3GAL2 ST3GAL5 ST6GAL1 ST6GALNAC2 ST6GALNAC4 STAB2 STAG1 STAG2 STAG3L4 STAM2 STAMBP STAMBPL1 STARD10 STARD13 STARD3 STARD3NL STARD8 STAT6 STAU2 STBD1
STC2 STEAP1 STEAP1B STEAP2 STEAP3 STIM1 STIM2 STING1 STIP1 STK10 STK17A STK25 STK26 STK3 STK32B STK38L STK39 STK4 STMP1 STN1 STOML1 STPG1 STPG2 STRA13 STRA8
STRADB STRIP2 STT3B STUB1 STUM STX10 STX11 STX16 STX16-NPEPL1 STX2 STX3 STX8 STXBP1 STXBP2 STXBP3 STXBP4 STYK1 STYXL1 SUDS3 SUFU SUGCT SUGP1 SUGP2 SUGT1 SUGT1P3
SULF2 SULT1A2 SULT6B1 SUMF2 SUMO2 SUN1 SUN5 SUOX SUPT3H SUPT7L SURF1 SURF2 SUSD2 SUSD6 SV2B SVIL SVIP SWAP70 SYCE3 SYCP2 SYCP2L SYF2 SYK SYMPK SYNGAP1
SYNJ2 SYNM SYNPO2 SYNRG SYS1 SYS1-DBNDD2 SYT12 SYT17 SYT7 SYT8 SYTL2 TAB1 TACC2 TADA1 TADA2B TAF10 TAF13 TAF15 TAF1B TAF1C TAF3 TAF5 TAF6L TAF7 TAFA2
TAFA3 TAFA4 TAGLN TAGLN2 TALDO1 TAMM41 TANGO6 TARBP2 TARS2 TAS1R1 TAS2R38 TASOR2 TASP1 TATDN1 TAX1BP3 TBC1D10A TBC1D10B TBC1D10C TBC1D14 TBC1D2 TBC1D20 TBC1D21 TBC1D22A TBC1D23 TBC1D24
TBC1D25 TBC1D2B TBC1D4 TBC1D7 TBC1D8 TBC1D9 TBC1D9B TBCB TBCE TBL1XR1 TBL2 TBPL1 TBX1 TBX10 TBX18 TBX21 TBX3 TBX6 TCAF1 TCAIM TCAM1P TCAP TCEA2 TCERG1 TCERG1L
TCF12 TCF3 TCF7L1 TCHP TCN2 TCP11 TCP11L2 TCTN3 TDG TDP1 TDP2 TDRD12 TDRD3 TDRD7 TDRKH TEAD2 TEAD3 TEC TECTA TEDC1 TEDDM1 TEF TEKT2 TEKT4 TELO2
TEN1 TEN1-CDK3 TENT4B TENT5A TERC TERF2 TESC TESK1 TESMIN TEX14 TEX19 TEX26 TEX261 TEX264 TEX35 TEX55 TFAM TFAP2C TFAP4 TFE3 TFEB TFG TFIP11 TGFA TGFB1
TGFB1I1 TGFB3 TGFBR1 TGFBR2 TGM2 TGOLN2 TH THADA THAP10 THAP11 THAP2 THAP6 THAP8 THAP9 THBD THBS1 THBS3 THEM4 THEM6 THOC2 THOC5 THRAP3 THRB THSD7A THUMPD1
TIAM1 TICAM1 TIGD1 TIGD2 TIGD3 TIGD5 TIGD6 TIMCC TIMM13 TIMM22 TIMM44 TIMM8B TIMP2 TINCR TINF2 TIPARP TIPARP-AS1 TIPE2 TIPRL TIRAP TJP1 TK1 TK2 TLCD1 TLCD2
TLCD3B TLCD4-RWDD3 TLCD5 TLE1 TLE3 TLE5 TLL2 TLN1 TLN2 TLR1 TLR10 TLR3 TLR5 TLR6 TLR9 TLX3 TM2D2 TM2D3 TM4SF18 TM4SF20 TM7SF2 TM7SF3 TMBIM1 TMBIM4 TMBIM6
TMC4 TMC5 TMC6 TMC7 TMC8 TMCC1 TMCC2 TMCC3 TMCO1 TMCO4 TMCO6 TMED1 TMED3 TMED5 TMED8 TMEFF1 TMEM102 TMEM105 TMEM106A TMEM106C TMEM109 TMEM114 TMEM116 TMEM120B TMEM121
TMEM121B TMEM127 TMEM128 TMEM130 TMEM134 TMEM141 TMEM144 TMEM145 TMEM150A TMEM158 TMEM161A TMEM165 TMEM167B TMEM170A TMEM179B TMEM18 TMEM184A TMEM184C TMEM185B TMEM192 TMEM200B TMEM201 TMEM205 TMEM208 TMEM209
TMEM213 TMEM214 TMEM216 TMEM219 TMEM221 TMEM230 TMEM239 TMEM242 TMEM243 TMEM255A TMEM255B TMEM259 TMEM260 TMEM263 TMEM266 TMEM267 TMEM272 TMEM31 TMEM33 TMEM39A TMEM39B TMEM41A TMEM41B TMEM43 TMEM44
TMEM50A TMEM50B TMEM51 TMEM51-AS1 TMEM52 TMEM60 TMEM63A TMEM63B TMEM64 TMEM65 TMEM69 TMEM70 TMEM74B TMEM80 TMEM82 TMEM92 TMEM95 TMEM97 TMOD1 TMOD4 TMPO TMPRSS9 TMSB15A TMSB15B TMT1B
TMTC2 TMTC4 TMX4 TNFAIP3 TNFAIP8 TNFAIP8L2-SCNM1 TNFRSF10D TNFRSF11A TNFRSF12A TNFRSF13C TNFRSF14 TNFRSF18 TNFRSF21 TNFRSF25 TNFRSF9 TNFSF12 TNFSF12-TNFSF13 TNIK TNIP2 TNIP3 TNK1 TNNI2 TNNT2 TNNT3 TNR
TNS2 TNS3 TNS4 TOLLIP TOM1L1 TOMM20L TOMM22 TOMM40L TOMM6 TONSL TOPBP1 TOPORS TOR1AIP1 TOR1AIP2 TOR2A TOR4A TOX TOX4 TP53 TP53BP1 TP53BP2 TP53I11 TP53I13 TP53I3 TP53INP2
TP53RK TP73 TPBG TPD52 TPD52L1 TPD52L2 TPGS1 TPGS2 TPH2 TPI1 TPM4 TPMT TPR TPRA1 TPST1 TPT1 TPTE2P1 TPTE2P6 TPX2 TRA2A TRA2B TRABD2A TRADD TRAF1 TRAF2
TRAF4 TRAF6 TRAK2 TRAM1 TRAM2 TRAPPC11 TRAPPC12 TRAPPC13 TRAPPC14 TRAPPC2L TRAPPC3 TRAPPC5 TRAPPC6A TRAPPC9 TREH TREML4 TREX1 TRIB1 TRIB2 TRIB3 TRIL TRIM13 TRIM14 TRIM23 TRIM24
TRIM28 TRIM29 TRIM3 TRIM37 TRIM4 TRIM41 TRIM45 TRIM46 TRIM47 TRIM5 TRIM52 TRIM59 TRIM62 TRIM65 TRIM7 TRIM72 TRIM8 TRIO TRIOBP TRIP10 TRIP6 TRIR TRMO TRMT10A TRMT10B
TRMT112 TRMT2A TRNP1 TRPC3 TRPC4AP TRPC7 TRPM7 TRPT1 TRPV2 TRPV6 TRRAP TSACC TSC2 TSC22D2 TSC22D3 TSEN34 TSEN54 TSFM TSGA10 TSHR TSKS TSKU TSLIG3C TSPAN12 TSPAN15
TSPAN16 TSPAN33 TSPAN4 TSPAN5 TSPAN6 TSPOAP1 TSR1 TSR2 TSSC4 TSSK6 TST TSTD1 TTC13 TTC19 TTC21A TTC21B TTC22 TTC31 TTC32 TTC33 TTC39A TTC5 TTC7A TTC7B TTC9
TTC9B TTLL1 TTLL10 TTLL11 TTLL12 TTLL3 TTLL4 TTPAL TTYH1 TTYH2 TUBA1B TUBB2A TUBB3 TUBB4B TUBBP5 TUBD1 TUBE1 TUBG1 TUBGCP2 TUBGCP4 TUBGCP5 TUBGCP6 TUFM TULP2 TUT4
TVP23B TWF1 TWF2 TWIST1 TWSG1 TXNDC11 TXNDC16 TXNDC5 TXNDC9 TXNL4A TXNRD1 TXNRD2 TYRO3 TYSND1 TYW1B TYW2 TYW3 TYW5 U2AF1 U2AF1L4 U2AF2 UBA6 UBAC1 UBAC2 UBAC2-AS1
UBALD1 UBC UBE2A UBE2D1 UBE2E1 UBE2E3 UBE2G1 UBE2G2 UBE2L6 UBE2O UBE2Q1 UBE2Q2P1 UBE2R2 UBE2W UBE3A UBE3D UBE4B UBFD1 UBIAD1 UBL7 UBP1 UBQLN1 UBQLN4 UBR2 UBR7
UBTD2 UBTF UBXN1 UBXN2B UBXN4 UCHL3 UCHL5 UCK1 UCKL1 UCKL1-AS1 UGDH UGP2 UGT1A5 UGT2B15 UGT2B17 UIMC1 ULBP3 ULK2 ULK3 UMODL1-AS1 UNC13D UNC45A UNC5B UNC5CL UNC79
UNK UNKL UPF1 UPK2 UQCC1 UQCC2 UQCC4 UQCC5 UQCR11 UQCRB UQCRC1 UQCRH UQCRQ URB1 URB1-DT UROC1 USB1 USF2 USH1G USO1 USP15 USP16 USP19 USP2 USP20
USP21 USP22 USP27X USP3 USP32 USP38 USP4 USP42 USP43 USP46 USP47 USP48 USP5 USP53 USPL1 UST UTP14C UTP23 UTP25 UTP3 UTP6 VAMP4 VASP VAV1 VAV2
VBP1 VCF1 VCF2 VCL VCP VDR VEGFA VEGFD VEZF1 VEZT VIM VIP VIPAS39 VIRMA VKORC1 VMA22 VMO1 VNN1 VNN3P VPS13A VPS13C VPS13D VPS18 VPS25 VPS26A
VPS28 VPS33A VPS35 VPS35L VPS36 VPS37B VPS37C VPS37D VPS41 VPS4A VPS50 VPS8 VRK2 VSIG10L VSIR VSTM2B VSTM2L VSX1 VTA1 VTI1A VTI1B VTRNA1-1 VTRNA1-2 VWA5B2 VWDE
WAPL WARS1 WARS2 WASF1 WASL WBP2 WBP4 WDFY3 WDFY3-AS2 WDR18 WDR19 WDR20 WDR25 WDR26 WDR3 WDR38 WDR41 WDR45B WDR5 WDR54 WDR5B WDR6 WDR62 WDR70 WDR73
WDR75 WDR82 WDR86 WDR88 WDR89 WDR90 WDR91 WDR97 WFDC10A WFDC6 WFDC9 WHRN WIF1 WIPF2 WIPF3 WLS WNK1 WNT1 WNT11 WNT2B WNT4 WNT7A WNT7B WNT9A WRAP53
WRAP73 WRNIP1 WSCD1 WSCD2 WWC1 WWC2 WWC2-AS2 WWOX WWTR1-AS1 XAF1 XDH XKR8 XKR9 XPNPEP1 XPNPEP3 XPO5 XPR1 XRCC5 XTBD1 XXYLT1 XYLB YAF2 YARS2 YBEY YBX2
YBX3 YDJC YJU2 YKT6 YLPM1 YME1L1 YOD1 YPEL2 YPEL5 YTHDC2 YTHDF1 YTHDF2 YWHAG YY1 ZAR1L ZBBX ZBED11 ZBED3 ZBED5 ZBTB11 ZBTB17 ZBTB21 ZBTB33 ZBTB34 ZBTB39
ZBTB42 ZBTB45 ZBTB48 ZBTB6 ZBTB7B ZC3H10 ZC3H12A ZC3H12C ZC3H12D ZC3H13 ZC3H6 ZC3H7A ZC3H7B ZC3HAV1 ZC4H2 ZCCHC17 ZCCHC3 ZCCHC4 ZCCHC8 ZCCHC9 ZCWPW1 ZCWPW2 ZDHHC1 ZDHHC12 ZDHHC13
ZDHHC18 ZDHHC22 ZDHHC23 ZDHHC4 ZDHHC5 ZDHHC6 ZDHHC8 ZDHHC8BP ZEB1 ZEB1-AS1 ZEB2 ZEB2-AS1 ZFAND2B ZFAND4 ZFAND5 ZFC3H1 ZFHX3 ZFP14 ZFP36L1 ZFP36L2 ZFP42 ZFP62 ZFP64 ZFP91 ZFP91-CNTF
ZFPM1 ZFTA ZFTRAF1 ZFX ZFY ZFYVE16 ZFYVE28 ZFYVE9 ZGPAT ZGRF1 ZHX1 ZHX1-C8orf76 ZHX2 ZKSCAN2 ZKSCAN8 ZMIZ1 ZMYM2 ZMYM3 ZMYM5 ZMYND10 ZNF114 ZNF134 ZNF14 ZNF142 ZNF165
ZNF180 ZNF185 ZNF197 ZNF20 ZNF202 ZNF204P ZNF212 ZNF219 ZNF22 ZNF22-AS1 ZNF221 ZNF236 ZNF25 ZNF250 ZNF251 ZNF266 ZNF268 ZNF274 ZNF280A ZNF280B ZNF280C ZNF282 ZNF3 ZNF319 ZNF322
ZNF337 ZNF33A ZNF34 ZNF341 ZNF346 ZNF354A ZNF354B ZNF383 ZNF385A ZNF385D ZNF398 ZNF417 ZNF425 ZNF436 ZNF436-AS1 ZNF438 ZNF440 ZNF443 ZNF449 ZNF460 ZNF469 ZNF48 ZNF480 ZNF490 ZNF491
ZNF502 ZNF503 ZNF503-AS1 ZNF503-AS2 ZNF511 ZNF518A ZNF525 ZNF527 ZNF540 ZNF541 ZNF544 ZNF548 ZNF551 ZNF554 ZNF555 ZNF557 ZNF559 ZNF559-ZNF177 ZNF567 ZNF573 ZNF574 ZNF576 ZNF580 ZNF584 ZNF585A
ZNF589 ZNF592 ZNF593 ZNF594 ZNF600 ZNF607 ZNF608 ZNF611 ZNF613 ZNF616 ZNF618 ZNF620 ZNF622 ZNF627 ZNF638 ZNF639 ZNF648 ZNF664 ZNF664-RFLNA ZNF670 ZNF670-ZNF695 ZNF674 ZNF684 ZNF687 ZNF691
ZNF692 ZNF696 ZNF697 ZNF7 ZNF70 ZNF700 ZNF701 ZNF702P ZNF703 ZNF706 ZNF746 ZNF747 ZNF761 ZNF763 ZNF765 ZNF767P ZNF768 ZNF772 ZNF775 ZNF777 ZNF778 ZNF783 ZNF786 ZNF788P ZNF791
ZNF799 ZNF804A ZNF808 ZNF814 ZNF815P ZNF821 ZNF833P ZNF839 ZNF843 ZNF92 ZNHIT1 ZNHIT2 ZNHIT6 ZNRD2 ZNRF1 ZNRF2 ZNRF3 ZPBP ZRANB2 ZSCAN10 ZSCAN2 ZSCAN20 ZSCAN25 ZSCAN29 ZSCAN5B
ZSWIM4 ZSWIM6 ZSWIM7 ZW10 ZXDB ZXDC ZYX ZZZ3
